# AZ2

Organism: Homo sapiens
Source: DGIdb

Targets (4):
- PIK3CA (phosphatidylinositol-4,5-bisphosphate 3-kinase catalytic subunit alpha): inhibitor; GuideToPharmacology
- PIK3CB (phosphatidylinositol-4,5-bisphosphate 3-kinase catalytic subunit beta): inhibitor; GuideToPharmacology
- PIK3CD (phosphatidylinositol-4,5-bisphosphate 3-kinase catalytic subunit delta): inhibitor; GuideToPharmacology
- PIK3CG (phosphatidylinositol-4,5-bisphosphate 3-kinase catalytic subunit gamma): inhibitor; GuideToPharmacology
